Transcription factor: HES1 (hes family bHLH transcription factor 1)
Species: Homo sapiens
Database: TransmiR v3, literature

Activated microRNAs (6):
- hsa-mir-17: PMID 23998804
- hsa-mir-19a: PMID 23998804
- hsa-mir-19b-1: PMID 23998804
- hsa-mir-92a-1: PMID 23998804
- hsa-mir-20a: PMID 23998804
- hsa-mir-18a: PMID 23998804

Repressed microRNAs (3):
- hsa-mir-138-2: 786-O;CAKI-1, ChIP, Luciferase reporter assay; PMID 36973704
- hsa-mir-139: Glioma stem cells, ChIP; PMID 34512162
- hsa-mir-205: PMID 24911147
